# decreased histone H3-K4 trimethylation during vegetative growth

Organism: Schizosaccharomyces pombe
Source: PomBase single-locus phenotype annotations

A cellular process phenotype observed in the vegetative growth phase of the life cycle in which trimethylation of lysine at position 4 of histone H3 occurs to a lower extent than normal.

Genes whose perturbation gives this phenotype (5):
- lid2 (Lid2 complex histone demethylase subunit Lid2): lid2+ (wild_type, Overexpression, Chromatin immunoprecipitation experiment) PMID:18957202
- sam1 (S-adenosylmethionine synthetase): sam1-1 (amino_acid_mutation, Not assayed or wild type, Western blot assay) PMID:30240645; sam1-3 (amino_acid_mutation, Not assayed or wild type, Western blot assay) PMID:30240645
- set1 (histone H3-K4 methyltransferase Set1): set1delta (deletion, Chromatin immunoprecipitation experiment) PMID:23851719
- spt5 (DSIF transcription elongation factor complex subunit Spt5): spt5delta-CTR (partial_amino_acid_deletion, Not assayed or wild type, Western blot assay) PMID:28366642
- spt6 (transcription elongation factor Spt6): spt6delta (deletion, Chromatin immunoprecipitation experiment) PMID:23851719; spt6-K20 (partial_amino_acid_deletion, Not assayed or wild type, Chromatin immunoprecipitation experiment) PMID:23851719

Identifier: FYPO:0002368
Synonyms: decreased histone H3 K4 trimethylation during vegetative growth; decreased histone H3K4 trimethylation during vegetative growth; decreased histone H3K4me3 during vegetative growth; decreased histone lysine H3 K4 trimethylation during vegetative growth; reduced histone H3-K4 trimethylation during vegetative growth
Parent terms: is a decreased histone H3-K4 methylation during vegetative growth
